Organism: Drosophila melanogaster
Source: Gene Ontology annotations
Aspect: molecular function
Evidence codes: IBA biological aspect of ancestor; IEA electronic annotation; ISS sequence or structural similarity

Genes annotated directly (1):
- CG11134 (uncharacterized protein): enables, IEA; ISS; IBA

GO term: methylthioribulose 1-phosphate dehydratase activity
Catalysis of the reaction: S-methyl-5-thio-D-ribulose 1-phosphate = 5-(methylthio)-2,3-dioxopentyl phosphate + H2O.
Identifier: GO:0046570
Synonyms: 5-methylthioribulose-1-phosphate 4-dehydratase activity; methylthioribulose-1-phosphate dehydratase activity; S-methyl-5-thio-D-ribulose-1-phosphate hydro-lyase activity; S-methyl-5-thio-D-ribulose-1-phosphate hydro-lyase[5-(methylthio)-2,3-dioxopentyl-phosphate-forming]
Parent terms: is a hydro-lyase activity
